PD229238
Homo sapiens, Probes & Drugs

Targets (8):
- RORC (RAR related orphan receptor C): biochemical pActivity 4.55
- AMPC: biochemical pActivity 6.45
- SENP7 (SUMO specific peptidase 7): biochemical pActivity 5.4
- RAB9A (RAB9A, member RAS oncogene family): biochemical pActivity 5.55
- SENP8 (SUMO peptidase family member, NEDD8 specific): biochemical pActivity 4.73
- SENP6 (SUMO specific peptidase 6): biochemical pActivity 4.84
- NPC1 (NPC intracellular cholesterol transporter 1): biochemical pActivity 5.55
- CASP3 (caspase 3): biochemical pActivity 4.81
